# 16397240-SuppTable3

Organism: Homo sapiens
Source: Harmonizome dataset GeneSigDB Published Gene Signatures
Set type: PubMedID
Association: gene-PubMedID associations by PubMedID of publication reporting gene signature
Measurement: association by data aggregation

Genes (270):
ACBD6, ACTA1, ADAMTS12, ADAT1, ADGRF5, ADK, ALDH3B1, ALDH4A1, AMDHD1, ANP32E, ANXA3, AP5Z1, AQP10, ARAF, ARHGAP11A, ARID5A, ARID5B, ASNS, ASPH, ASPM, ASPNAT, AURKA, B3GALNT1, BAG1, BEX1,
BLM, BUB1, C14orf132, CA11, CA5A, CACNA2D2, CBX3, CCN4, CCNB1, CCNB2, CCT4, CD1A, CD93, CDC25B, CDC42EP4, CDC6, CDCA3, CDK2, CDK9, CEMIP, CENPF, CFB, CHST3, CKS2, CLN3,
COL1A2, COL4A5, COL6A3, COL7A1, CPA4, CPN2, CREG1, CSE1L, CTNNBL1, CTSK, CXCL10, CXCL2, CYP4F3, DARS1, DCPS, DDIT4, DEK, DIO2, DKC1, DMBT1, DOCK11, DPPA4, DSCC1, DUSP14, DVL3,
EEF1E1, EFHD1, EGF, EIF2S2, ELOC, ELOVL5, ESPL1, ESR1, ETV4, FABP7, FAM174B, FAM234B, FAM241B, FBXL7, FEN1, FGD1, FGFR1OP2, FKBP1A, FMNL2, FOXC1, FXYD5, GABBR1, GARS1, GCG, GFI1,
GLA, GLDC, GLIS3-AS1, GLO1, GMPS, GPR65, GPX3, GREB1, GSK3B, GTF3A, GTF3C4, HELLS, HEXA, HMMR, HOXC9, HP, HPN, IFFO1, IFITM1, IGF2, IL13RA2, IL15RA, IL2RB, INHA, INHBA,
IRAK1, ISLR, ITGA1, ITPKB, JAM3, JUNB, KCNMA1, KCTD5, KIF23, KIF2C, KIFC1, KLRK1, KRT17, KRT23, KRT84, LAMB2, LAPTM4B, LDHA, LTBP2, LYRM7, MAP4, MAPRE1, MB, MCM3, MCM5,
MDFI, MED12L, MEF2A, MEF2D, MITF, MLH1, MLLT3, MME, MMP1, MMP12, MMP3, MSX1, MTDH, MYCN, MZT1, NANOS1, NAV1, NCAPD3, NDFIP1, NDUFAF7, NFATC1, NFE2L3, NIT2, NKRF, NKX3-1,
NMI, NR3C1, NRAS, NTHL1, NUDT11, NUP160, OGN, PADI2, PADI4, PAIP2, PCSK1N, PDE2A, PDK3, PDK4, PFDN2, PGC, PGK1, PHLDA1, PKMYT1, PLAU, PLCB4, PLIN2, PLP1, PNPT1, PODXL,
POFUT1, PPM1D, PPP1CB, PPT1, PQBP1, PRDX1, PRKCI, PRKDC, PROCR, PSMD4, PTDSS1, PTGS2, PTPRO, PTPRZ1, PXMP2, RAB26, RAI14, RAN, RASL11B, RHEB, RIPK2, RREB1, RRM2, RUNX1, S100A2,
SCML1, SHISAL1, SKA3, SLC25A23, SLC34A1, SLC52A2, SLC6A15, SLITRK4, SMURF2, SNAP25, SNRPB2, SOD2, SOX10, SPARC, SRPX2, STAR, SULF1, TAC3, TACSTD2, TBC1D27P, TCF3, TCF7, TEAD4, TEX30, TGFBI,
TKT, TMPRSS15, TOX2, TPD52L1, TPTE, TRAP1, TRIP13, TRPS1, TTK, TWIST2, TYRP1, UGDH, ULK1, UNC119B, XYLT1, YWHAQ, ZDHHC9, ZFP57, ZIC2, ZNF529

Study: PMID:16397240
Link: http://genesigdb.org/genesigdb/signaturedetail.jsp?signatureId=16397240-SuppTable3
